Organism: Mus musculus
Source: DIANA-TarBase v9

Targets supported by HITS-CLIP (32):
- Il6ra (interleukin 6 receptor, alpha)
- Cdk2ap2 (cyclin dependent kinase 2 associated protein 2)
- Arhgap35 (Rho GTPase activating protein 35)
- Apbb3 (amyloid beta precursor protein binding family B member 3)
- Tiparp (TCDD-inducible poly(ADP-ribose) polymerase)
- Rnf111 (ring finger protein 111)
- Hsd17b4 (hydroxysteroid (17-beta) dehydrogenase 4)
- Gigyf1 (GRB10 interacting GYF protein 1)
- Chpf (chondroitin polymerizing factor)
- Pcna (proliferating cell nuclear antigen)
- Rdh11 (retinol dehydrogenase 11)
- Dusp5 (dual specificity phosphatase 5)
- Fosl2 (fos-like antigen 2)
- Mat2a (methionine adenosyltransferase 2A)
- Erhrt-ps (ERH mRNA splicing and mitosis factor retrotransposed, pseudogene)
- Tuba4a (tubulin, alpha 4A)
- Ap1m2 (adaptor protein complex AP-1, mu 2 subunit)
- Zfyve26 (zinc finger, FYVE domain containing 26)
- Acp2 (acid phosphatase 2, lysosomal)
- Tedc1 (tubulin epsilon and delta complex 1)
- Erbb3 (erb-b2 receptor tyrosine kinase 3)
- Vps54 (VPS54 GARP complex subunit)
- Kmt2d (lysine (K)-specific methyltransferase 2D)
- Gatad2b (GATA zinc finger domain containing 2B)
- Tex261 (testis expressed gene 261)
- Zfp408 (zinc finger protein 408)
- Derl1 (Der1-like domain family, member 1)
- Atp1a1 (ATPase, Na+/K+ transporting, alpha 1 polypeptide)
- Lgmn (legumain)
- Bhlhe41 (basic helix-loop-helix family, member e41)
- Egln3 (egl-9 family hypoxia-inducible factor 3)
- Cs (citrate synthase)

microRNA: mmu-miR-6904-5p
